Phenotype: decreased kidney superoxide dismutase level
Species: Rattus norvegicus
Database: Rat Genome Database, Mammalian Phenotype annotations
Description: reduction in the amount of superoxide dismutase in the kidneys
Identifier: MP:0014881
Synonyms: reduced kidney SOD level
Parent terms: is a decreased superoxide dismutase level; is a abnormal kidney superoxide dismutase level

Genes whose perturbation gives this phenotype (1):
- Gja8 (gap junction protein, alpha 8): PMID:27871290
